actin cytoskeleton organization
Candida parapsilosis CDC317, Gene Ontology annotations

A process that is carried out at the cellular level which results in the assembly, arrangement of constituent parts, or disassembly of cytoskeletal structures comprising actin filaments and their associated proteins.

Identifier: GO:0030036
Synonyms: actin cytoskeleton organisation
Parent terms: is a cytoskeleton organization; is a actin filament-based process
Child terms with annotated genes: actin filament organization (15); cortical actin cytoskeleton organization (15); establishment or maintenance of actin cytoskeleton polarity (3); actomyosin structure organization (11); mating projection actin fusion focus assembly (3)
Aspect: biological process
Evidence codes: IEA electronic annotation

Genes annotated directly: acts upstream of or within, IEA (7):
CPAR2_214020 CPAR2_400520 CPAR2_803250 BNI1 RHO3 BNR1 SCP1

Further genes annotated to more specific terms (25):
ARC15, ARC18, ARC19, ARC35, ARC40, ARP3, BZZ1, CBK1, CDC14, COF1, CPAR2_104330, CPAR2_205920, CPAR2_206890, END3, IQG1, KIN2, MLC1, MYO2, MYO5, PFY1, RHO2, RVS161, SAC6, TPM2, WAL1
